Set: signal recognition particle receptor complex
Species: Homo sapiens
Database: Harmonizome dataset COMPARTMENTS Text-mining Protein Localization Evidence Scores
Description: A transmembrane heterodimeric protein located in the membrane of the rough endoplasmic reticulum. Both subunits contain GTPase domains with which signal recognition particle interacts. In the presence of GTP and SRP receptor, SRP is released from the ribosome-nascent chain complex. (Gene Ontology, GO_0005785)
Set type: cellular component
Association: protein-cellular component associations from automated text-mining of biomedical literature
Measurement: association by text-mining

Genes (86):
GAB2, A1BG, IRS1, GAB3, IRS2, GRB2, FRS2, SHC3, INSR, IRS4, SRPX, PTPN11, FGF20, SPRY4, SHC1, SRC, CRK, DOK2, GAB1, SRPRA, EFS, DOK5, SHC2, INS, DOK4,
SRP54, NEDD9, PEX14, DOK3, SHC4, AKT1, PTS, IGF1, CBL, SEC61A1, FGF1, TRA2B, MAPKAPK5, MET, PEX11B, DOK1, IGF1R, ARHGAP32, ZNF384, SNPH, RASA1, CDO1, FGFR2, SRSF9, COLEC12,
MUSK, CDK20, CNTFR, RND1, SLC25A17, NUMBL, EFNA2, CDON, PTPN3, FYB1, TYRO3, KLF2, BDNF, SOS1, PLEK, PI3, CRKL, MARK3, YWHAE, MAPK11, PTPN6, ALK, SRRM2, RET, POLDIP3,
ADAMTS2, RAPGEF1, LIFR, EIF3A, HSPA1B, EGFR, ERBB2, FGFR4, EVPL, LAT, EPHA2
